Organism: Mus musculus
Source: Mouse Genome Informatics, Mammalian Phenotype annotations of single-gene genotypes

Genes whose perturbation gives this phenotype (6):
- Acvr1 (activin A receptor, type 1): Acvr1<tm1Emsh>/Acvr1<+> PMID:22508565
- Bmal1 (basic helix-loop-helix ARNT like 1): Bmal1<tm1Bra>/Bmal1<tm1Bra> PMID:15739187
- Btg3 (BTG anti-proliferation factor 3): Btg3<tm1Tya>/Btg3<tm1Tya> PMID:19234306
- Cnn1 (calponin 1): Cnn1<tm1Tkhi>/Cnn1<tm1Tkhi> PMID:9893025
- Gnas (GNAS complex locus): Gnas<tm1Gwa>/Gnas<+> PMID:21747923
- Mafb (MAF bZIP transcription factor B): Mafb<kr>/Mafb<kr> PMID:8100767

Further genes annotated to more specific terms (4):
Anxa1, Dlx5, Ltbp3, Pdgfra

Phenotype: ectopic bone
the appearance of an extra bone structure at an atypical location
Identifier: MP:0014167
Parent terms: is a abnormal skeleton morphology
Child terms with annotated genes: ectopic cranial bone (4)
